# tergal depressor of trochanter muscle motor neuron

Organism: Drosophila melanogaster
Source: FlyBase phenotype annotations (phenotypic class, or the anatomical structure affected)

Genes whose perturbation gives this phenotype (1):
- shakB (shaking B): shakB<2> PMID:11060245; shakB<2> PMID:9987990
